# superior semicircular canal mesenchyme

Organism: Mus musculus
Source: Alliance of Genome Resources curated wild-type expression
Aspect: anatomical structure

Genes expressed here (1):
- Gata2 (GATA binding protein 2): (TS23, RNA in situ) PMID:20652952; (TS26, RNA in situ) PMID:20652952; 2 more

Identifier: EMAPA:17300
Parent terms: is a semicircular canal mesenchyme; part of superior semicircular canal
